Organism: Homo sapiens
Source: Enrichr library DisGeNET
Set type: genes associated with a disease
Resource: https://www.disgenet.org

Genes (10):
SIX6, CPLANE1, MAPK3, BDNF, GLI3, SOX2, SLC12A5, OFD1, MAPK8, PLCG1

Set: Hypothalamic hamartomas
